# TMEM192

Organism: Homo sapiens
Source: miEAA, miRTarBase mature

microRNAs (50):
- hsa-miR-101-3p
- hsa-miR-128-3p
- hsa-miR-144-3p
- hsa-miR-181a-5p
- hsa-miR-193b-5p
- hsa-miR-197-3p
- hsa-miR-214-5p
- hsa-miR-216a-3p
- hsa-miR-219b-3p
- hsa-miR-24-3p
- hsa-miR-2681-5p
- hsa-miR-302f
- hsa-miR-30a-5p
- hsa-miR-3149
- hsa-miR-3154
- hsa-miR-3170
- hsa-miR-3173-3p
- hsa-miR-3187-3p
- hsa-miR-32-3p
- hsa-miR-3681-3p
- hsa-miR-3945
- hsa-miR-411-5p
- hsa-miR-4282
- hsa-miR-4284
- hsa-miR-4435
- hsa-miR-4476
- hsa-miR-4493
- hsa-miR-4496
- hsa-miR-4533
- hsa-miR-4650-3p
- hsa-miR-4688
- hsa-miR-4694-3p
- hsa-miR-4701-5p
- hsa-miR-4733-5p
- hsa-miR-5197-3p
- hsa-miR-532-5p
- hsa-miR-548s
- hsa-miR-5693
- hsa-miR-582-5p
- hsa-miR-588
- hsa-miR-630
- hsa-miR-6514-3p
- hsa-miR-6743-5p
- hsa-miR-6811-3p
- hsa-miR-6832-5p
- hsa-miR-6847-3p
- hsa-miR-6855-5p
- hsa-miR-6876-5p
- hsa-miR-6890-5p
- hsa-miR-6891-5p
